Disease: intellectual developmental disorder, X-linked, syndromic 33
Species: Homo sapiens
Database: GenCC gene-disease validity submissions
Identifier: MONDO:0010500

Genes (1):
- TAF1 (TATA-box binding protein associated factor 1): strong (x-linked, Ambry Genetics); definitive (x-linked, Illumina) PMID:25644381 PMID:26637982; strong (x-linked, Labcorp Genetics (formerly Invitae)) PMID:25587064 PMID:25644381; strong (x-linked, PanelApp Australia) PMID:17273961 PMID:31646703; 1 more
